Organism: Homo sapiens
Source: GeneSigDB
Tissue: Stem Cell
Study organism: Human
Platform: Custom cDNA Array
Source paper: PMID 18451145, Table1a1

Genes (9):
- CYFIP2 (cytoplasmic FMR1 interacting protein 2)
- TP53I3 (tumor protein p53 inducible protein 3)
- PLTP (phospholipid transfer protein)
- NINJ1 (ninjurin 1)
- BTG2 (BTG anti-proliferation factor 2)
- GDF15 (growth differentiation factor 15)
- MDM2 (MDM2 proto-oncogene)
- SESN1 (sestrin 1)
- SULF2 (sulfatase 2)

Signature: StemCell_Kumamoto08_10genes_UpRegulated
Table 1a. Nutlin-3a–induced p53-responsive genes in NHF-hTERT cells that are up-regulated
